R3HDM1
Homo sapiens, Harmonizome dataset Pathway Commons Protein-Protein Interactions

R3H domain containing 1.  (NCBI Entrez Gene Database, 23518)

Link: http://www.ncbi.nlm.nih.gov/gene/23518
Set type: interacting protein
Association: protein-protein associations from low-throughput or high-throughput protein-protein interaction data
Measurement: association by data aggregation

Genes (141):
- CYFIP2 (cytoplasmic FMR1 interacting protein 2)
- TPD52L1 (TPD52 like 1)
- GIGYF2 (GRB10 interacting GYF protein 2)
- PKP2 (plakophilin 2)
- TANC2 (tetratricopeptide repeat, ankyrin repeat and coiled-coil containing 2)
- DDX6 (DEAD-box helicase 6)
- LMO7 (LIM domain 7)
- MTREX (Mtr4 exosome RNA helicase)
- CDK18 (cyclin dependent kinase 18)
- GAPVD1 (GTPase activating protein and VPS9 domains 1)
- CEP170B (centrosomal protein 170B)
- RASAL2 (RAS protein activator like 2)
- YWHAH (tyrosine 3-monooxygenase/tryptophan 5-monooxygenase activation protein eta)
- PLEKHA7 (pleckstrin homology domain containing A7)
- RAF1 (Raf-1 proto-oncogene, serine/threonine kinase)
- TRIM32 (tripartite motif containing 32)
- IRS2 (insulin receptor substrate 2)
- MAST2 (microtubule associated serine/threonine kinase 2)
- CAMKK1 (calcium/calmodulin dependent protein kinase kinase 1)
- GARRE1 (granule associated Rac and RHOG effector 1)
- PHLDB2 (pleckstrin homology like domain family B member 2)
- AGAP3 (ArfGAP with GTPase domain, ankyrin repeat and PH domain 3)
- CEP170 (centrosomal protein 170)
- SACK1B (scaffolding CK1 anchoring protein B)
- VIPAS39 (VPS33B interacting protein, apical-basolateral polarity regulator, spe-39 homolog)
- PI4KB (phosphatidylinositol 4-kinase beta)
- SAMD4A (sterile alpha motif domain containing 4A)
- EXO1 (exonuclease 1)
- TSC2 (TSC complex subunit 2)
- PPP2R5D (protein phosphatase 2 regulatory subunit B'delta)
- AMPD2 (adenosine monophosphate deaminase 2)
- HDAC4 (histone deacetylase 4)
- KLC2 (kinesin light chain 2)
- MARK3 (microtubule affinity regulating kinase 3)
- MARK2 (microtubule affinity regulating kinase 2)
- LIMA1 (LIM domain and actin binding 1)
- SIPA1L3 (signal induced proliferation associated 1 like 3)
- REEP4 (receptor accessory protein 4)
- DENND1A (DENN domain containing 1A)
- GIGYF1 (GRB10 interacting GYF protein 1)
- TBC1D5 (TBC1 domain family member 5)
- PPFIBP1 (PPFIB scaffold protein 1)
- PTPN13 (protein tyrosine phosphatase non-receptor type 13)
- ARHGEF2 (Rho/Rac guanine nucleotide exchange factor 2)
- HDAC7 (histone deacetylase 7)
- MAP2K1 (mitogen-activated protein kinase kinase 1)
- MAP3K2 (mitogen-activated protein kinase kinase kinase 2)
- ATXN1 (ataxin 1)
- SORBS1 (sorbin and SH3 domain containing 1)
- PAK4 (p21 (RAC1) activated kinase 4)
- FOXO3 (forkhead box O3)
- R3HDM2 (R3H domain containing 2)
- CBL (Cbl proto-oncogene)
- ARAF (A-Raf proto-oncogene, serine/threonine kinase)
- SHKBP1 (SH3KBP1 binding protein 1)
- SHROOM3 (shroom family member 3)
- YWHAQ (tyrosine 3-monooxygenase/tryptophan 5-monooxygenase activation protein theta)
- DMTN (dematin actin binding protein)
- PPM1H (protein phosphatase, Mg2+/Mn2+ dependent 1H)
- PPFIA1 (PPFI scaffold protein A1)
- CDC42EP1 (CDC42 effector protein 1)
- NAV1 (neuron navigator 1)
- SH3PXD2A (SH3 and PX domains 2A)
- KIAA1671 (KIAA1671)
- BRAF (B-Raf proto-oncogene, serine/threonine kinase)
- KIAA0930 (KIAA0930)
- WNK1 (WNK lysine deficient protein kinase 1)
- KSR1 (kinase suppressor of ras 1)
- NELFB (negative elongation factor complex member B)
- KLC4 (kinesin light chain 4)
- DENND4C (DENN domain containing 4C)
- RAPGEF6 (Rap guanine nucleotide exchange factor 6)
- IRS4 (insulin receptor substrate 4)
- PUM1 (pumilio RNA binding family member 1)
- RALGPS2 (Ral GEF with PH domain and SH3 binding motif 2)
- PIK3C2A (phosphatidylinositol-4-phosphate 3-kinase catalytic subunit type 2 alpha)
- BAIAP2 (BAR/IMD domain containing adaptor protein 2)
- NELFA (negative elongation factor complex member A)
- PTPN14 (protein tyrosine phosphatase non-receptor type 14)
- LUZP1 (leucine zipper protein 1)
- KIF1C (kinesin family member 1C)
- RTKN (rhotekin)
- VPS33B (VPS33B late endosome and lysosome associated)
- RICTOR (RPTOR independent companion of MTOR complex 2)
- CCDC6 (coiled-coil domain containing 6)
- TTC28 (tetratricopeptide repeat domain 28)
- EIF4E2 (eukaryotic translation initiation factor 4E family member 2)
- STAM (signal transducing adaptor molecule)
- ZNF24 (zinc finger protein 24)
- YWHAG (tyrosine 3-monooxygenase/tryptophan 5-monooxygenase activation protein gamma)
- MAP2K2 (mitogen-activated protein kinase kinase 2)
- CLASP1 (cytoplasmic linker associated protein 1)
- SAMD4B (sterile alpha motif domain containing 4B)
- GRIP1 (glutamate receptor interacting protein 1)
- DOCK11 (dedicator of cytokinesis 11)
- NF1 (neurofibromin 1)
- EDC3 (enhancer of mRNA decapping 3)
- ZCCHC8 (zinc finger CCHC-type containing 8)
- STK3 (serine/threonine kinase 3)
- NCKAP1 (NCK associated protein 1)
- HDAC5 (histone deacetylase 5)
- ABLIM1 (actin binding LIM protein 1)
- RAB11FIP1 (RAB11 family interacting protein 1)
- PARP8 (poly(ADP-ribose) polymerase family member 8)
- CYLD (CYLD lysine 63 deubiquitinase)
- LARP1 (La ribonucleoprotein 1, translational regulator)
- SH3RF3 (SH3 domain containing ring finger 3)
- CLASP2 (cytoplasmic linker associated protein 2)
- CRTC3 (CREB regulated transcription coactivator 3)
- MTMR12 (myotubularin related protein 12)
- YWHAB (tyrosine 3-monooxygenase/tryptophan 5-monooxygenase activation protein beta)
- CDK16 (cyclin dependent kinase 16)
- HNF4A (hepatocyte nuclear factor 4 alpha)
- TBC1D1 (TBC1 domain family member 1)
- TBC1D4 (TBC1 domain family member 4)
- BLTP3B (bridge-like lipid transfer protein family member 3B)
- SH3RF1 (SH3 domain containing ring finger 1)
- SRGAP2 (SLIT-ROBO Rho GTPase activating protein 2)
- TP53BP2 (tumor protein p53 binding protein 2)
- EPB41L3 (erythrocyte membrane protein band 4.1 like 3)
- PLEKHA5 (pleckstrin homology domain containing A5)
- NCKIPSD (NCK interacting protein with SH3 domain)
- YWHAE (tyrosine 3-monooxygenase/tryptophan 5-monooxygenase activation protein epsilon)
- USP8 (ubiquitin specific peptidase 8)
- NADK (NAD kinase)
- BAD (BCL2 associated agonist of cell death)
- SORBS2 (sorbin and SH3 domain containing 2)
- KIF1B (kinesin family member 1B)
- CRTC2 (CREB regulated transcription coactivator 2)
- MARK1 (microtubule affinity regulating kinase 1)
- DENND4A (DENN domain containing 4A)
- USP54 (ubiquitin specific peptidase 54)
- HGS (hepatocyte growth factor-regulated tyrosine kinase substrate)
- CDC25C (cell division cycle 25C)
- TBC1D22A (TBC1 domain family member 22A)
- ZFP36L2 (ZFP36 like 2 zinc finger CCCH-type)
- PFKFB2 (6-phosphofructo-2-kinase/fructose-2,6-biphosphatase 2)
- TBC1D22B (TBC1 domain family member 22B)
- YWHAZ (tyrosine 3-monooxygenase/tryptophan 5-monooxygenase activation protein zeta)
- RAB11FIP2 (RAB11 family interacting protein 2)
- CDK17 (cyclin dependent kinase 17)
